Disease: Skin Abnormalities
Species: Homo sapiens
Database: DisGeNET, all sources
UMLS: C0037268
Class: Congenital Abnormality

Score 0.3 or more (13):
ERCC2, FGFR2, AP1B1, APAF1, CHUK, FDFT1, IRF6, LSS, SOD2, SUPV3L1, TP63, ZNF469, GORAB

Score 0.1 to 0.3 (43):
- PLG (plasminogen)
- ZNF592 (zinc finger protein 592)
- WDR73 (WD repeat domain 73)
- ATIC (5-aminoimidazole-4-carboxamide ribonucleotide formyltransferase/IMP cyclohydrolase)
- KRIT1 (KRIT1 ankyrin repeat containing)
- CTSC (cathepsin C)
- CHRM3 (cholinergic receptor muscarinic 3)
- COL7A1 (collagen type VII alpha 1 chain)
- COL11A2 (collagen type XI alpha 2 chain)
- COL17A1 (collagen type XVII alpha 1 chain)
- CTSK (cathepsin K)
- FBN1 (fibrillin 1)
- FLG (filaggrin)
- GALNT3 (polypeptide N-acetylgalactosaminyltransferase 3)
- HYAL1 (hyaluronidase 1)
- MECP2 (methyl-CpG binding protein 2)
- MYH3 (myosin heavy chain 3)
- NF2 (NF2, moesin-ezrin-radixin like (MERLIN) tumor suppressor)
- NOTCH3 (notch receptor 3)
- PDGFRB (platelet derived growth factor receptor beta)
- PIK3R1 (phosphoinositide-3-kinase regulatory subunit 1)
- SMARCB1 (SWI/SNF related BAF chromatin remodeling complex subunit B1)
- SMO (smoothened, frizzled class receptor)
- ELOVL4 (ELOVL fatty acid elongase 4)
- TAT (tyrosine aminotransferase)
- TGFBR1 (transforming growth factor beta receptor 1)
- VDR (vitamin D receptor)
- WAS (WASP actin nucleation promoting factor)
- SLC30A2 (solute carrier family 30 member 2)
- SUCLG1 (succinate-CoA ligase GDP/ADP-forming subunit alpha)
- SPTLC1 (serine palmitoyltransferase long chain base subunit 1)
- SLC19A2 (solute carrier family 19 member 2)
- GLMN (glomulin)
- TAB2 (TGF-beta activated kinase 1 (MAP3K7) binding protein 2)
- BCO1 (beta-carotene oxygenase 1)
- NANS (N-acetylneuraminate synthase)
- SAMD9 (sterile alpha motif domain containing 9)
- TBC1D24 (TBC1 domain family member 24)
- FKBP10 (FKBP prolyl isomerase 10)
- NLRP3 (NLR family pyrin domain containing 3)
- TUBB (tubulin beta class I)
- KCTD1 (potassium channel tetramerization domain containing 1)
- CCDST (cervical cancer associated DHX9 suppressive transcript)

Score below 0.1, mostly text-mined (50):
APOC1, GJB2, ATP7A, COL6A3, CRK, CRYM, MAPK14, ERBB2, GBA1, GJB3, HDC, HRAS, IL1RAP, IL12RB2, JUP, LMNA, LORICRIN, SMAD2, SMAD4, MMP2, MTHFR, SERPINE1, MAPK1, CCL8, ST14,
AIMP2, IL36R, B4GALT6, RECQL4, GRAP2, FADS2, AKAP12, ACTR2, AHSA1, SLC27A4, B4GALT7, RAB3GAP1, ANGPTL2, RNF19A, POLDIP2, IL36A, IL17B, IL20, SLURP1, AICDA, MAGT1, ANTXR1, TRPV3, MPZL3, COL6A5
